Organism: Mus musculus
Source: miEAA, GO Annotations indirect mature

microRNAs (94):
- mmu-miR-6365
- mmu-miR-466l-3p
- mmu-miR-7073-3p
- mmu-miR-544-5p
- mmu-miR-1903
- mmu-miR-296-3p
- mmu-miR-3473a
- mmu-miR-19a-3p
- mmu-miR-325-3p
- mmu-miR-1195
- mmu-miR-669m-3p
- mmu-miR-340-5p
- mmu-miR-362-5p
- mmu-miR-760-5p
- mmu-miR-22-3p
- mmu-miR-344d-3p
- mmu-miR-362-3p
- mmu-miR-351-5p
- mmu-miR-539-3p
- mmu-miR-185-5p
- mmu-miR-466o-3p
- mmu-miR-324-3p
- mmu-miR-7053-3p
- mmu-miR-223-3p
- mmu-miR-30e-5p
- mmu-miR-132-3p
- mmu-let-7e-5p
- mmu-miR-337-3p
- mmu-miR-29b-3p
- mmu-miR-27a-3p
- mmu-miR-1264-3p
- mmu-miR-26a-5p
- mmu-let-7b-5p
- mmu-miR-3097-5p
- mmu-miR-425-5p
- mmu-miR-9-5p
- mmu-miR-6999-3p
- mmu-miR-29c-3p
- mmu-miR-298-5p
- mmu-miR-876-5p
- mmu-miR-466f-3p
- mmu-miR-3089-5p
- mmu-miR-381-3p
- mmu-miR-149-5p
- mmu-miR-218-5p
- mmu-miR-3058-3p
- mmu-miR-511-3p
- mmu-miR-329-3p
- mmu-miR-24-3p
- mmu-miR-410-3p
- mmu-miR-466i-3p
- mmu-miR-6948-5p
- mmu-miR-344e-3p
- mmu-miR-466n-3p
- mmu-miR-467f
- mmu-miR-743b-5p
- mmu-miR-125b-5p
- mmu-miR-669f-3p
- mmu-miR-16-5p
- mmu-miR-741-3p
- mmu-miR-669c-3p
- mmu-miR-3102-3p
- mmu-miR-146a-5p
- mmu-miR-7681-5p
- mmu-miR-377-3p
- mmu-miR-495-3p
- mmu-miR-15a-5p
- mmu-miR-466e-3p
- mmu-miR-541-5p
- mmu-miR-181a-5p
- mmu-miR-467g
- mmu-miR-7b-5p
- mmu-miR-709
- mmu-miR-374c-5p
- mmu-miR-3572-3p
- mmu-miR-297b-3p
- mmu-miR-136-5p
- mmu-miR-376c-3p
- mmu-miR-190a-5p
- mmu-miR-1192
- mmu-miR-466q
- mmu-miR-301b-3p
- mmu-miR-124-3p
- mmu-miR-466m-3p
- mmu-miR-342-3p
- mmu-miR-29a-3p
- mmu-miR-1199-5p
- mmu-miR-466d-3p
- mmu-miR-5101
- mmu-miR-466a-3p
- mmu-miR-665-3p
- mmu-miR-882
- mmu-miR-34b-5p
- mmu-miR-19b-3p

microRNA set: regulation of synapse organization (GO:0050807)
